Organism: Homo sapiens
Source: miEAA, NPInter mature

microRNAs (6):
hsa-miR-145-3p, hsa-miR-185-3p, hsa-miR-877-3p, hsa-miR-5195-3p, hsa-miR-4306, hsa-miR-4644

microRNA set: RP11-1055B8.6
